# pik3ca

Organism: Homo sapiens
Source: Enrichr library Enrichr Users Contributed Lists 2020
Set type: gene lists contributed by users
Resource: https://maayanlab.cloud/Enrichr

Up-regulated or higher (144):
- ACTG2 (actin gamma 2, smooth muscle)
- ADAM19 (ADAM metallopeptidase domain 19)
- ADAM23 (ADAM metallopeptidase domain 23)
- ANGPT1 (angiopoietin 1)
- ANKRD1 (ankyrin repeat domain 1)
- ANO1 (anoctamin 1)
- AOX1 (aldehyde oxidase 1)
- APLN (apelin)
- ARHGAP22 (Rho GTPase activating protein 22)
- ARHGAP25 (Rho GTPase activating protein 25)
- ARK2C (arkadia (RNF111) C-terminal like ring finger ubiquitin ligase 2C)
- B4GALNT1 (beta-1,4-N-acetyl-galactosaminyltransferase 1)
- BASP1 (brain abundant membrane attached signal protein 1)
- BCAT1 (branched chain amino acid transaminase 1)
- BDKRB2 (bradykinin receptor B2)
- BOC (BOC cell adhesion associated, oncogene regulated)
- CALML3 (calmodulin like 3)
- CAPN6 (calpain 6)
- CCBE1 (collagen and calcium binding EGF domains 1)
- CCDC8 (coiled-coil domain containing 8 subunit of 3M complex)
- CCND2 (cyclin D2)
- CD200 (CD200 molecule)
- CDH11 (cadherin 11)
- CDH2 (cadherin 2)
- CFH (complement factor H)
- CFI (complement factor I)
- CHST10 (carbohydrate sulfotransferase 10)
- COL12A1 (collagen type XII alpha 1 chain)
- COL1A1 (collagen type I alpha 1 chain)
- COL1A2 (collagen type I alpha 2 chain)
- COL4A1 (collagen type IV alpha 1 chain)
- COL5A1 (collagen type V alpha 1 chain)
- COL5A2 (collagen type V alpha 2 chain)
- COL8A1 (collagen type VIII alpha 1 chain)
- CP (ceruloplasmin)
- CPNE8 (copine 8)
- CSF1 (colony stimulating factor 1)
- CYGB (cytoglobin)
- DDR2 (discoidin domain receptor tyrosine kinase 2)
- DENND5B (DENN domain containing 5B)
- DEPDC7 (DEP domain containing 7)
- DPYSL4 (dihydropyrimidinase like 4)
- EFHD1 (EF-hand domain family member D1)
- EHD3 (EH domain containing 3)
- EPDR1 (ependymin related 1)
- FBLN1 (fibulin 1)
- FBN1 (fibrillin 1)
- FBN2 (fibrillin 2)
- FEZ1 (fasciculation and elongation protein zeta 1)
- FLI1 (Fli-1 proto-oncogene, ETS transcription factor)
- FST (follistatin)
- G0S2 (G0/G1 switch 2)
- GALNT10 (polypeptide N-acetylgalactosaminyltransferase 10)
- GALNT5 (polypeptide N-acetylgalactosaminyltransferase 5)
- GLT8D2 (glycosyltransferase 8 domain containing 2)
- GPC4 (glypican 4)
- GYPC (glycophorin C (Gerbich blood group))
- HAS3 (hyaluronan synthase 3)
- HMGA2 (high mobility group AT-hook 2)
- HTR7 (5-hydroxytryptamine receptor 7)
- IFI44L (interferon induced protein 44 like)
- IGFBP7 (insulin like growth factor binding protein 7)
- IL6 (interleukin 6)
- INPP5D (inositol polyphosphate-5-phosphatase D)
- ITGA1 (integrin subunit alpha 1)
- JAM3 (junctional adhesion molecule 3)
- KANK4 (KN motif and ankyrin repeat domains 4)
- KCNK3 (potassium two pore domain channel subfamily K member 3)
- KLHL13 (kelch like family member 13)
- KRT75 (keratin 75)
- LAMA1 (laminin subunit alpha 1)
- LEP (leptin)
- LPAR1 (lysophosphatidic acid receptor 1)
- LPAR3 (lysophosphatidic acid receptor 3)
- LRP4 (LDL receptor related protein 4)
- LZTS1 (leucine zipper tumor suppressor 1)
- MAB21L1 (mab-21 like 1)
- MARK1 (microtubule affinity regulating kinase 1)
- MEST (mesoderm specific transcript)
- MGAT5B (alpha-1,6-mannosylglycoprotein 6-beta-N-acetylglucosaminyltransferase B)
- MME (membrane metalloendopeptidase)
- MMP2 (matrix metallopeptidase 2)
- MOXD1 (monooxygenase DBH like 1)
- MSRB3 (methionine sulfoxide reductase B3)
- NAV2 (neuron navigator 2)
- NEFL (neurofilament light chain)
- NEFM (neurofilament medium chain)
- NEXN (nexilin F-actin binding protein)
- NGFR (nerve growth factor receptor)
- NID2 (nidogen 2)
- NRCAM (neuronal cell adhesion molecule)
- NRG1 (neuregulin 1)
- NRK (Nik related kinase)
- NTM (neurotrimin)
- NTNG1 (netrin G1)
- NUDT10 (nudix hydrolase 10)
- NUDT11 (nudix hydrolase 11)
- PARD6G (par-6 family cell polarity regulator gamma)
- PCDH7 (protocadherin 7)
- PCDH9 (protocadherin 9)
- PCOLCE2 (procollagen C-endopeptidase enhancer 2)
- PCYT1B (phosphate cytidylyltransferase 1B, choline)
- PDGFD (platelet derived growth factor D)
- PDLIM3 (PDZ and LIM domain 3)
- PDPN (podoplanin)
- PDZRN3 (PDZ domain containing ring finger 3)
- PGF (placental growth factor)
- PHLDB1 (pleckstrin homology like domain family B member 1)
- PIK3CA (phosphatidylinositol-4,5-bisphosphate 3-kinase catalytic subunit alpha)
- PNMA2 (PNMA family member 2)
- PPP1R14A (protein phosphatase 1 regulatory inhibitor subunit 14A)
- PTGER2 (prostaglandin E receptor 2)
- RIMS2 (regulating synaptic membrane exocytosis 2)
- RNF152 (ring finger protein 152)
- RNF43 (ring finger protein 43)
- SEMA5A (semaphorin 5A)
- SH3TC1 (SH3 domain and tetratricopeptide repeats 1)
- SHISA9 (shisa family member 9)
- SLC17A9 (solute carrier family 17 member 9)
- SLC27A6 (solute carrier family 27 member 6)
- SLC2A9 (solute carrier family 2 member 9)
- SLC38A3 (solute carrier family 38 member 3)
- SLCO2A1 (solute carrier organic anion transporter family member 2A1)
- SNAI2 (snail family transcriptional repressor 2)
- SNCA (synuclein alpha)
- SPOCK1 (SPARC (osteonectin), cwcv and kazal like domains proteoglycan 1)
- SPP1 (secreted phosphoprotein 1)
- SUSD2 (sushi domain containing 2)
- SVEP1 (sushi, von Willebrand factor type A, EGF and pentraxin domain containing 1)
- TF (transferrin)
- TGM2 (transglutaminase 2)
- THY1 (Thy-1 cell surface antigen)
- TIMP3 (TIMP metallopeptidase inhibitor 3)
- TMTC1 (transmembrane O-mannosyltransferase targeting cadherins 1)
- TNFSF15 (TNF superfamily member 15)
- TOX2 (TOX high mobility group box family member 2)
- TP63 (tumor protein p63)
- TSHZ3 (teashirt zinc finger homeobox 3)
- TUB (TUB bipartite transcription factor)
- UCN2 (urocortin 2)
- VCAN (versican)
- VIM (vimentin)
- ZNF503 (zinc finger protein 503)
- ZNF618 (zinc finger protein 618)
